MET Activates RAP1 And RAC1 R-HSA-8875555
Homo sapiens, Enrichr library Reactome 2022

Set type: genes taking part in a curated pathway
Resource: https://reactome.org/download-data

Genes (11):
- CRK (CRK proto-oncogene, adaptor protein)
- CRKL (CRK like proto-oncogene, adaptor protein)
- DOCK7 (dedicator of cytokinesis 7)
- GRB2 (growth factor receptor bound protein 2)
- PIGU (phosphatidylinositol glycan anchor biosynthesis class U)
- RAP1A (RAP1A, member of RAS oncogene family)
- RAP1B (RAP1B, member of RAS oncogene family)
- RAPGEF1 (Rap guanine nucleotide exchange factor 1)
- RNASE1 (ribonuclease A family member 1, pancreatic)
- RNMT (RNA guanine-7 methyltransferase)
- SOS1 (SOS Ras/Rac guanine nucleotide exchange factor 1)
